# mRNA splicing

Organism: Mus musculus
Source: PANTHER Pathway, Enrichment Map gene sets
Note: members projected from human orthologs

Genes (5):
Prpf3 Snrnp40 Snrpa Snrpb2 Zrsr2

Identifier: P00058
